increased compact bone thickness
Mus musculus (genes given as human orthologs), Harmonizome dataset MPO Gene-Phenotype Associations

thicker than normal superficial layer of compact bone (Mammalian Phenotype Ontology, MP_0004148)

Link: http://www.informatics.jax.org/searches/Phat.cgi?id=MP:0004148
Set type: phenotype
Association: gene-phenotype associations from phenotyping studies of knockout mice
Measurement: association by various assays depending on phenotype

Genes (27):
HIVEP3, SOST, ADIPOQ, CLEC2D, THRB, PTH, CCN3, GSK3B, STAT1, AGER, GSN, PTHLH, FRZB, PCOLCE, HSPG2, COL2A1, APOE, IGF2, LRRK1, BGLAP, PGR, ITGB3, NOS3, MSTN, THBS2,
VCP, SMURF1
